Organism: Homo sapiens
Source: Enrichr library Enrichr Submissions TF-Gene Coocurrence
Set type: genes that most often occur with a transcription factor in gene lists submitted by users
Resource: http://amp.pharm.mssm.edu/Enrichr

Genes (299):
ABCE1 ACIN1 ACTB ACTL6A AHNAK ANLN ANP32B ANP32E ANXA1 ANXA2 ASPM ATAD2 ATRX AURKB BAZ1A BCLAF1 BHLHE40 BRIX1 CALD1 CBX3 CCAR1 CCNA2 CCT6A CDC5L CDK1
CEBPZ CELSR1 CENPE CENPF CHD1 CHD4 CISD2 CKAP2 COLEC11 CSE1L CTDSP2 DDR2 DDX1 DDX10 DDX17 DDX18 DDX21 DDX27 DDX39A DDX3X DDX46 DDX5 DEK DHX15 DHX9
DKC1 DNAJC2 DNMT1 DNTTIP2 DPYSL2 DUT ECT2 EEF1D EGR1 EIF2A EIF2S2 EIF3A EIF3E EIF4B EIF4E EIF4G2 EIF5B EPRS1 ESF1 EXOSC8 EXOSC9 EZH2 FBL FLNA FLNB
FTSJ3 FUBP1 FXR1 G3BP1 GMNN GNL3 GPI GTPBP4 H2AZ1 HAT1 HDAC2 HDGF HELLS HMGA1 HMGB1 HMGB2 HMGN1 HMMR HNRNPA1 HNRNPA2B1 HNRNPA3 HNRNPAB HNRNPC HNRNPD HNRNPDL
HNRNPF HNRNPH1 HNRNPK HNRNPM HNRNPR HNRNPU HOOK1 HOOK2 HSP90AA1 HSP90AB1 HSP90B1 HSPA4 HSPA8 HSPA9 HSPB1 HSPD1 HSPH1 ILF3 ITM2C IVNS1ABP KHSRP KIF11 KIF20B KIF23 KPNA2
KPNB1 KRR1 KTN1 LARP1 LBR LDHA LIMA1 LMNA LMNB1 LRIG1 LRRFIP1 LTV1 LUC7L3 LYAR MAD2L1 MATR3 MCM2 MCM3 MCM4 MCM5 MCM6 MCM7 METAP2 MIS18BP1 MKI67
MPHOSPH10 MRPL41 MRPS12 MRPS7 MSH6 MTDH MYBBP1A MYH9 NAA15 NAP1L1 NASP NBN NCAPG NCOA3 NIFK NIPBL NMD3 NOLC1 NOP56 NOP58 NPM1 NSUN2 NUCKS1 NUCLEOLIN PA2G4
PABPC1 PARP1 PCM1 PCNA PDPK1 PDS5B PHIP PIGU PITRM1 PKM PKN1 PLEC PNISR PNN POLR1B POLR1G PPIG PPP1R12A PRC1 PRKCSH PRNP PRP4K PRPF38B PRPF40A PRRC2C
PSAT1 PSIP1 PTGES3 PXDN RAD21 RAN RANBP1 RANBP2 RBBP6 RBBP7 RBM25 RBM39 RBMX RFC1 RIF1 ROCK1 RPF2 RPL14 RPL23 RPL31 RPL5 RPL7 RPLP0 RPS24 RPS27A
RPS3 RPS6 RRM1 RRM2 RRP15 RSL1D1 RSRC2 RTN4 SCAF11 SERBP1 SET SF3B1 SFPQ SLTM SMARCA4 SMARCA5 SMARCAD1 SMARCC1 SMC2 SMC3 SMC4 SMC6 SNRPD1 SON SRCAP
SREK1 SRRM1 SRRM2 SRRT SRSF1 SRSF10 SRSF11 SRSF2 SRSF3 SRSF6 SRSF7 SSB SSRP1 STIP1 STMN1 SUB1 SYNCRIP TACC3 TCERG1 TCOF1 TFRC THOC2 THRAP3 TMPO TOP1
TOP2A TOP2B TPM1 TPR TPX2 TRA2A TRA2B TRAF3 TRIM28 TUBB UHRF1 USP1 USP16 UTP18 VIM WDR43 XPO1 XRN2 YBX1 YBX3 YWHAZ ZC3H15 ZNF638 ZRANB2

Gene list: LARP7
